GO term: negative regulation of monocyte activation
Species: Mus musculus
Database: Gene Ontology annotations
Description: Any process that stops, prevents or reduces the frequency, rate or extent of monocyte activation.
Identifier: GO:0150102
Synonyms: repression of monocyte activation
Parent terms: is a negative regulation of leukocyte activation
Regulates: negatively regulates monocyte activation
Aspect: biological process
Evidence codes: IDA direct assay; IEA electronic annotation; ISO sequence orthology

Genes annotated directly (3):
- Siglech (sialic acid binding Ig-like lectin H): involved in, ISO
- Lilrb4a (leukocyte immunoglobulin-like receptor, subfamily B, member 4A): involved in, IDA PMID:34089617
- Fn1 (fibronectin 1): involved in, IDA PMID:34089617; IEA; ISO
